osteogenesis imperfecta
Homo sapiens, DISEASES (Jensen lab), knowledge channel; confidence from 1 to 5

An osteochondrodysplasia that has material basis in a deficiency in type-I collagen which results in brittle bones and defective connective tissue.

Identifier: DOID:12347
Synonyms: brittle bone disease; Fragilitas Ossium; Lobstein's Disease; Lobstein's syndrome; Lobstein Disease; Lobsteins Disease
Parent terms: is a osteochondrodysplasia; is a collagen disease
Child terms with annotated genes: osteoporosis-pseudoglioma syndrome (1); gnathodiaphyseal dysplasia (1)

Genes annotated directly: confidence 5, MedlinePlus | confidence 4, UniProtKB-KW (17):
BMP1, COL1A1, COL1A2, CREB3L1, CRTAP, FKBP10, IFITM5, MBTPS2, P3H1, PPIB, SERPINF1, SERPINH1, SP7, SPARC, TENT5A, TMEM38B, WNT1

Genes annotated directly: confidence 4, UniProtKB-KW (10):
- ANO5 (anoctamin 5)
- CCDC134 (coiled-coil domain containing 134)
- KDELR2 (KDEL endoplasmic reticulum protein retention receptor 2)
- LRP5 (LDL receptor related protein 5)
- MESD (mesoderm development LRP chaperone)
- P4HB (prolyl 4-hydroxylase subunit beta)
- PHLDB1 (pleckstrin homology like domain family B member 1)
- PLOD2 (procollagen-lysine,2-oxoglutarate 5-dioxygenase 2)
- SEC24D (SEC24 homolog D, COPII component)
- SPG7 (SPG7 matrix AAA peptidase subunit, paraplegin)
